Organism: Caenorhabditis elegans
Source: Gene Ontology annotations
Aspect: biological process
Evidence codes: IBA biological aspect of ancestor

Genes annotated directly (1):
- ccd-5 (C2 domain-containing protein): involved in, IBA

GO term: positive regulation of D-glucose transmembrane transport
Any process that increases the frequency, rate or extent of glucose transport across a membrane. Glucose transport is the directed movement of the hexose monosaccharide glucose into, out of or within a cell, or between cells, by means of some agent such as a transporter or pore.
Identifier: GO:0010828
Synonyms: positive regulation of glucose transmembrane transport
Parent terms: is a regulation of D-glucose transmembrane transport; is a positive regulation of transmembrane transport
Regulates: positively regulates D-glucose transmembrane transport
